microRNA set: UGT2B10
Species: Homo sapiens
Database: miEAA, miRTarBase mature

microRNAs (9):
- hsa-miR-133a-3p
- hsa-miR-6804-3p
- hsa-miR-4281
- hsa-miR-5690
- hsa-miR-7977
- hsa-miR-500a-3p
- hsa-miR-502-3p
- hsa-miR-501-3p
- hsa-miR-890
